Organism: Gallus gallus
Source: Gene Ontology annotations
Aspect: biological process
Evidence codes: IBA biological aspect of ancestor

Genes annotated directly (1):
- DEGS2 (delta 4-desaturase, sphingolipid 2): involved in, IBA

GO term: sphinganine metabolic process
The chemical reactions and pathways involving sphinganine, D-erythro-2-amino-1,3-octadecanediol.
Identifier: GO:0006667
Synonyms: dihydrosphingosine metabolic process; dihydrosphingosine metabolism; sphinganine metabolism
Parent terms: is a diol metabolic process; is a sphingoid metabolic process
